Organism: Macaca mulatta
Source: Gene Ontology annotations
Aspect: molecular function
Evidence codes: IBA biological aspect of ancestor; IEA electronic annotation

Genes annotated directly (6):
- SPACA3 (sperm acrosome associated 3): enables, IEA
- LYZL4: enables, IEA
- LALBA (lactalbumin alpha): enables, IBA
- LOC698176 (lysozyme-like protein 1): enables, IEA
- LYZ: enables, IEA; IBA
- LOC693706 (lysozyme-like protein 1): enables, IEA; IBA

Genes annotated directly: enables, IBA; IEA (4):
LYG1, LYG2, LYZL6, SPACA5

GO term: lysozyme activity
Catalysis of the hydrolysis of the beta-(1->4) linkages between N-acetylmuramic acid and N-acetyl-D-glucosamine residues in a peptidoglycan.
Identifier: GO:0003796
Synonyms: 1,4-N-acetylmuramidase activity; mucopeptide glucohydrolase activity; mucopeptide N-acetylmuramoylhydrolase activity; muramidase activity; N,O-diacetylmuramidase activity
Parent terms: is a hydrolase activity, hydrolyzing O-glycosyl compounds; is a peptidoglycan muralytic activity
